M2 macrophage, Spleen, Undefined
Mus musculus, CellMarker 2.0

Cell Ontology: CL:0000890
Papers: RNA m6A methylation orchestrates cancer growth and metastasis via macrophage reprogramming. Nature communications 2021 (PMID 33654093)
Tissue: Spleen
Condition: Undefined

Marker genes (2):
- Adgre1 (adhesion G protein-coupled receptor E1): reported as F4/80; experiment (PMID 33654093)
- Itgam (integrin alpha M): experiment (PMID 33654093)
